Compound: Phenylboronic acid
Species: Homo sapiens
Database: DSigDB
Evidence: Therapeutic Target Database

Inhibitor (4):
CA1, CA2, CA4, FAAH
